# Fur iModulon

Organism: Vibrio natriegens ATCC 14048
Source: iModulonDB, dataset precise104
Method: independent component analysis of an RNA expression compendium
Expression variance explained: 7.88%

Member genes:
- PN96_RS17020: response regulator transcription factor [Transcription]
- PN96_RS17025: sensor histidine kinase [Signal transduction mechanisms]
- PN96_RS01495: Fe(3+) ABC transporter substrate-binding protein [Inorganic ion transport and metabolism]
- PN96_RS01620: porin [Cell wall/membrane/envelope biogenesis]
- fecE (PN96_RS03160): Fe(3+) dicitrate ABC transporter ATP-binding protein FecE [Inorganic ion transport and metabolism]
- PN96_RS03165: iron chelate uptake ABC transporter family permease subunit [Inorganic ion transport and metabolism]
- PN96_RS03170: iron chelate uptake ABC transporter family permease subunit [Inorganic ion transport and metabolism]
- PN96_RS03175: TonB-dependent siderophore receptor [Inorganic ion transport and metabolism]
- PN96_RS04145: peptidase [Inorganic ion transport and metabolism]
- PN96_RS04150: c-type cytochrome [Energy production and conversion]
- PN96_RS04155: imelysin family protein [Function unknown]
- PN96_RS04160: DUF1513 domain-containing protein [Function unknown]
- PN96_RS05010: amino acid ABC transporter substrate-binding protein [Amino acid transport and metabolism]
- PN96_RS05015: ABC transporter permease subunit [Inorganic ion transport and metabolism]
- PN96_RS05020: amino acid ABC transporter permease [Inorganic ion transport and metabolism]
- PN96_RS05025: amino acid ABC transporter ATP-binding protein [Amino acid transport and metabolism]
- PN96_RS05030: isoaspartyl peptidase/L-asparaginase [Amino acid transport and metabolism]
- PN96_RS05350: TonB-dependent siderophore receptor [Inorganic ion transport and metabolism]
- iutA (PN96_RS05460): TonB-dependent receptor [Cell wall/membrane/envelope biogenesis]
- PN96_RS06790: ABC transporter substrate-binding protein [Inorganic ion transport and metabolism]
- PN96_RS06800: ABC transporter ATP-binding protein [Coenzyme transport and metabolism]
- PN96_RS07790: putative manganese transporter [Function unknown]
- PN96_RS09190: TonB-dependent receptor [Inorganic ion transport and metabolism]
- PN96_RS09200: hypothetical protein
- PN96_RS09205: enterobactin synthase subunit F [Secondary metabolites biosynthesis, transport, and catabolism]
- PN96_RS09210: isochorismatase family protein [Secondary metabolites biosynthesis, transport, and catabolism]
- PN96_RS09215: (2,3-dihydroxybenzoyl)adenylate synthase [Secondary metabolites biosynthesis, transport, and catabolism]
- PN96_RS09220: isochorismate synthase [Coenzyme transport and metabolism]
- PN96_RS09225: hypothetical protein
- PN96_RS09230: 2,3-dihydro-2,3-dihydroxybenzoate dehydrogenase [Lipid transport and metabolism]
- feoC (PN96_RS09345): iron transporter FeoC [Function unknown]
- feoB (PN96_RS09350): Fe(2+) transporter permease subunit FeoB [Inorganic ion transport and metabolism]
- feoA (PN96_RS09355): ferrous iron transport protein A [Inorganic ion transport and metabolism]
- PN96_RS10320: hypothetical protein [Cell cycle control, cell division, chromosome partitioning]
- PN96_RS10325: hypothetical protein [Energy production and conversion]
- PN96_RS13195: hypothetical protein
- PN96_RS14245: class I SAM-dependent methyltransferase [Coenzyme transport and metabolism]
- acs (PN96_RS14410): acetate--CoA ligase [Nucleotide transport and metabolism]
- bfd (PN96_RS14950): bacterioferritin-associated ferredoxin [Inorganic ion transport and metabolism]
- bfr (PN96_RS14955): bacterioferritin [Inorganic ion transport and metabolism]
- PN96_RS15320: TonB-dependent siderophore receptor [Inorganic ion transport and metabolism]
- fhuC (PN96_RS15325): ABC transporter ATP-binding protein [Coenzyme transport and metabolism]
- fhuD (PN96_RS15330): iron-siderophore ABC transporter substrate-binding protein [Inorganic ion transport and metabolism]
- fhuB (PN96_RS15335): Fe(3+)-hydroxamate ABC transporter permease FhuB [Inorganic ion transport and metabolism]
- PN96_RS15535: hypothetical protein
- tdh (PN96_RS15590): L-threonine 3-dehydrogenase [Energy production and conversion]
- PN96_RS15595: glycine C-acetyltransferase [Coenzyme transport and metabolism]
- PN96_RS15920: TonB-dependent receptor [Inorganic ion transport and metabolism]
- PN96_RS15925: LysR family transcriptional regulator [Transcription]
- PN96_RS15930: ABC transporter substrate-binding protein [Inorganic ion transport and metabolism]
- vctD (PN96_RS15935): iron chelate uptake ABC transporter family permease subunit [Inorganic ion transport and metabolism]
- vctB (PN96_RS15940): iron chelate uptake ABC transporter family permease subunit [Inorganic ion transport and metabolism]
- vctC (PN96_RS15945): ATP-binding cassette domain-containing protein [Inorganic ion transport and metabolism]
- PN96_RS16045: ectoine synthase [Carbohydrate transport and metabolism]
- PN96_RS16220: Fe(3+)-dicitrate ABC transporter substrate-binding protein FecB [Inorganic ion transport and metabolism]
- PN96_RS16225: TonB-dependent siderophore receptor [Inorganic ion transport and metabolism]
- VV21177 (PN96_RS16500): ATP-binding cassette domain-containing protein [Inorganic ion transport and metabolism]
- VV21178 (PN96_RS16505): ABC transporter ATP-binding protein [Inorganic ion transport and metabolism]
- PN96_RS16780: siderophore-interacting protein [Inorganic ion transport and metabolism]
- fhuE (PN96_RS17030): TonB-dependent siderophore receptor [Cell wall/membrane/envelope biogenesis]
- PN96_RS17035: DUF3450 domain-containing protein [Function unknown]
- exbB1 (PN96_RS17040): MotA/TolQ/ExbB proton channel family protein [Intracellular trafficking, secretion, and vesicular transport]
- exbB2 (PN96_RS17045): MotA/TolQ/ExbB proton channel family protein [Intracellular trafficking, secretion, and vesicular transport]
- exbD2 (PN96_RS17050): biopolymer transporter ExbD [Intracellular trafficking, secretion, and vesicular transport]
- tonB (PN96_RS17055): energy transducer TonB [Intracellular trafficking, secretion, and vesicular transport]
- VC1543 (PN96_RS17060): tetratricopeptide repeat protein [Function unknown]
- hutH (PN96_RS17865): histidine ammonia-lyase [Amino acid transport and metabolism]
- PN96_RS17870: urocanate hydratase [Coenzyme transport and metabolism]
- PN96_RS18805: siderophore ABC transporter substrate-binding protein [Inorganic ion transport and metabolism]
- PN96_RS18810: TonB-dependent receptor [Inorganic ion transport and metabolism]
- PN96_RS18815: LysR family transcriptional regulator [Transcription]
- PN96_RS20630: siderophore ferric iron reductase
- PN96_RS22960: phospho-sugar mutase [Carbohydrate transport and metabolism]
- PN96_RS23350: TetR family transcriptional regulator [Transcription]

Regulator: Fur
Function: Ion homeostasis
Category: Element homeostasis
Overlap with the known regulon: precision 41%, recall 57%
